GO term: urocanate hydratase activity
Species: Sus scrofa
Database: Gene Ontology annotations
Description: Catalysis of the reaction: 4-imidazolone-5-propanoate + H+ = trans-urocanate + H2O.
Identifier: GO:0016153
Parent terms: is a hydro-lyase activity
Aspect: molecular function
Evidence codes: IBA biological aspect of ancestor; IEA electronic annotation

Genes annotated directly (1):
- UROC1 (urocanate hydratase 1): enables, IEA; IBA
